Organism: Canis lupus familiaris
Source: Gene Ontology annotations
Aspect: biological process
Evidence codes: IEA electronic annotation

Genes annotated directly (2):
- WARS1: involved in, IEA
- WARS2 (tryptophanyl tRNA synthetase 2, mitochondrial): involved in, IEA

GO term: tryptophanyl-tRNA aminoacylation
The process of coupling tryptophan to tryptophanyl-tRNA, catalyzed by tryptophanyl-tRNA synthetase. The tryptophanyl-tRNA synthetase is a class-I synthetase. The activated amino acid is transferred to the 2'-OH group of a tryptophan-accetping tRNA. The 2'-O-aminoacyl-tRNA will ultimately migrate to the 3' position via transesterification.
Identifier: GO:0006436
Parent terms: is a tRNA aminoacylation for protein translation
Child terms with annotated genes: mitochondrial tryptophanyl-tRNA aminoacylation (1)
